# Cornelia de Lange syndrome 2

Organism: Homo sapiens
Source: GenCC gene-disease validity submissions

Genes (1):
- SMC1A (structural maintenance of chromosomes 1A): strong (x-linked, Labcorp Genetics (formerly Invitae)) PMID:26358754 PMID:26386245; strong (x-linked, PanelApp Australia) PMID:17273969 PMID:19701948; definitive (x-linked, G2P) PMID:16604071 PMID:17273969

Identifier: MONDO:0010370
